Adherens Junction Assembly (Nectin)
Homo sapiens, Enrichr library Elsevier Pathway Collection

Set type: genes taking part in a curated pathway
Resource: http://www.transgene.ru/disease-pathways/

Genes (27):
ACTN1, AFDN, BAIAP2, CDC42, CRK, CTNNA1, EPN1, IQGAP1, KEAP1, LMO7, MYO7B, PARD3, RAC1, RAP1A, RAPGEF1, SORBS1, SRC, SSX2IP, TJP1, VASP, VAV2, VCL, WAS, WASF1, WASF2,
WASL, ZYX
